microRNA set: transcription coactivator binding (GO:0001223)
Species: Mus musculus
Database: miEAA, GO Annotations indirect mature

microRNAs (168):
mmu-miR-466b-3p, mmu-miR-20a-5p, mmu-miR-362-5p, mmu-miR-323-3p, mmu-miR-410-3p, mmu-miR-3065-5p, mmu-miR-5098, mmu-miR-20b-5p, mmu-miR-669m-5p, mmu-miR-465a-5p, mmu-miR-883a-5p, mmu-miR-466d-5p, mmu-miR-199a-3p, mmu-miR-26a-5p, mmu-miR-375-3p, mmu-miR-134-5p, mmu-miR-466n-5p, mmu-miR-129-5p, mmu-miR-148a-3p, mmu-miR-31-5p, mmu-miR-24-3p, mmu-miR-30c-5p, mmu-miR-669e-5p, mmu-miR-665-3p, mmu-miR-181d-5p,
mmu-miR-291b-3p, mmu-miR-146a-5p, mmu-miR-3089-5p, mmu-miR-653-5p, mmu-miR-297a-5p, mmu-miR-7a-5p, mmu-miR-363-3p, mmu-miR-340-5p, mmu-miR-30b-5p, mmu-miR-3470b, mmu-miR-466k, mmu-miR-1198-5p, mmu-miR-324-3p, mmu-miR-139-5p, mmu-miR-3109-3p, mmu-miR-23b-5p, mmu-miR-5113, mmu-let-7b-5p, mmu-miR-125b-1-3p, mmu-miR-467h, mmu-miR-709, mmu-miR-467e-5p, mmu-miR-465b-5p, mmu-miR-1a-3p, mmu-miR-344e-3p,
mmu-miR-5123, mmu-miR-804, mmu-miR-136-5p, mmu-miR-466p-3p, mmu-miR-380-3p, mmu-miR-384-5p, mmu-miR-344b-3p, mmu-miR-30a-5p, mmu-miR-210-3p, mmu-miR-22-3p, mmu-miR-122-5p, mmu-miR-135a-5p, mmu-miR-129-2-3p, mmu-miR-466p-5p, mmu-miR-23b-3p, mmu-miR-590-3p, mmu-miR-9-5p, mmu-miR-10a-5p, mmu-miR-3087-3p, mmu-miR-27a-3p, mmu-miR-106a-5p, mmu-miR-465c-5p, mmu-miR-10a-3p, mmu-miR-23a-3p, mmu-miR-3064-3p,
mmu-miR-290a-5p, mmu-miR-484, mmu-miR-495-3p, mmu-miR-17-5p, mmu-miR-296-3p, mmu-miR-669m-3p, mmu-miR-431-5p, mmu-miR-5101, mmu-miR-511-3p, mmu-miR-466m-5p, mmu-miR-181a-5p, mmu-miR-450b-5p, mmu-miR-18a-5p, mmu-miR-128-3p, mmu-miR-3102-3p, mmu-miR-126a-5p, mmu-miR-125b-5p, mmu-miR-1264-3p, mmu-miR-712-5p, mmu-miR-351-5p, mmu-miR-190a-5p, mmu-miR-1954, mmu-miR-703, mmu-miR-199a-5p, mmu-miR-27b-3p,
mmu-miR-706, mmu-miR-486a-5p, mmu-miR-19b-3p, mmu-miR-15a-5p, mmu-miR-466h-5p, mmu-miR-140-5p, mmu-miR-216a-5p, mmu-miR-145a-5p, mmu-miR-5120, mmu-miR-339-5p, mmu-miR-1192, mmu-miR-669f-3p, mmu-miR-466e-3p, mmu-miR-466i-5p, mmu-miR-467b-5p, mmu-miR-181c-3p, mmu-miR-125a-5p, mmu-miR-16-5p, mmu-miR-1187, mmu-miR-3064-5p, mmu-miR-7b-5p, mmu-miR-3082-5p, mmu-miR-10b-5p, mmu-miR-1894-5p, mmu-miR-3082-3p,
mmu-miR-344f-5p, mmu-miR-466n-3p, mmu-miR-875-5p, mmu-miR-126a-3p, mmu-miR-452-5p, mmu-miR-1892, mmu-miR-694, mmu-miR-27a-5p, mmu-miR-466j, mmu-miR-129-1-3p, mmu-miR-144-3p, mmu-miR-741-3p, mmu-miR-292a-5p, mmu-miR-107-3p, mmu-miR-1199-5p, mmu-miR-466l-3p, mmu-miR-361-5p, mmu-miR-132-3p, mmu-miR-5135, mmu-miR-17-3p, mmu-miR-467g, mmu-miR-30e-5p, mmu-miR-503-5p, mmu-miR-466e-5p, mmu-miR-802-5p,
mmu-miR-466c-3p, mmu-miR-3085-3p, mmu-miR-3473c, mmu-miR-466a-3p, mmu-miR-146b-5p, mmu-miR-297b-3p, mmu-miR-1195, mmu-miR-30d-5p, mmu-miR-466d-3p, mmu-miR-466l-5p, mmu-miR-223-3p, mmu-miR-466a-5p, mmu-miR-101a-3p, mmu-miR-155-5p, mmu-miR-344d-3p, mmu-miR-124-3p, mmu-miR-544-3p, mmu-miR-101b-3p
